miR-202-5p
Mus musculus, TargetScan Mouse

Method: predicted from conserved seed matches in 3' UTRs; 8mer sites are usually the strongest, then 7mer-m8 and 7mer-A1

Predicted targets whose best site is 7mer-1a (87):
- Aak1 (AP2 associated kinase 1)
- Acsl3 (acyl-CoA synthetase long-chain family member 3)
- Acvr1 (activin A receptor, type 1)
- Acvr1b (activin A receptor, type 1B)
- Anp32e (acidic nuclear phosphoprotein 32 family member E)
- App (amyloid beta precursor protein)
- Atf2 (activating transcription factor 2)
- Atg7 (autophagy related 7)
- Atxn2 (ataxin 2)
- Bag4 (BCL2-associated athanogene 4)
- Btg1 (BTG anti-proliferation factor 1)
- Cbl (Cbl proto-oncogene)
- Cbx5 (chromobox 5)
- Ccny (cyclin Y)
- Cd28 (CD28 antigen)
- Cd93 (CD93 antigen)
- Cecr2 (CECR2, histone acetyl-lysine reader)
- Cpeb3 (cytoplasmic polyadenylation element binding protein 3)
- Crebbp (CREB binding protein)
- Crim1 (cysteine rich transmembrane BMP regulator 1)
- Csf1 (colony stimulating factor 1 (macrophage))
- Cttnbp2nl (CTTNBP2 N-terminal like)
- Dcph1 (damage control phosphatase 1)
- Ddi2 (DNA-damage inducible protein 2)
- Elf1 (E74 like ETS transcription factor 1)
- Enah (ENAH actin regulator)
- Epb41 (erythrocyte membrane protein band 4.1)
- Epn2 (epsin 2)
- Esrp2 (epithelial splicing regulatory protein 2)
- Fam76b (family with sequence similarity 76, member B)
- Fezf2 (Fez family zinc finger 2)
- Foxb1 (forkhead box B1)
- Fxr1 (FMR1 autosomal homolog 1)
- Gpbp1l1 (GC-rich promoter binding protein 1-like 1)
- Gria3 (glutamate receptor, ionotropic, AMPA3 (alpha 3))
- Hlf (HLF transcription factor, PAR bZIP family)
- Hoxb2 (homeobox B2)
- Ift54 (intraflagellar transport 54)
- Immt (inner membrane protein, mitochondrial)
- Iqgap1 (IQ motif containing GTPase activating protein 1)
- Itgb3bp (integrin beta 3 binding protein (beta3-endonexin))
- Khdrbs2 (KH domain containing, RNA binding, signal transduction associated 2)
- Klf12 (Kruppel-like transcription factor 12)
- Ldlrad3 (low density lipoprotein receptor class A domain containing 3)
- Lrrc71 (leucine rich repeat containing 71)
- Lrrc8c (leucine rich repeat containing 8 family, member C)
- Lrtm1 (leucine-rich repeats and transmembrane domains 1)
- Mapk6 (mitogen-activated protein kinase 6)
- Mib1 (MIB E3 ubiquitin protein ligase 1)
- Myo1c (myosin IC)
- Orc4 (origin recognition complex, subunit 4)
- Otud7a (OTU domain containing 7A)
- Pik3c2b (phosphatidylinositol-4-phosphate 3-kinase catalytic subunit type 2 beta)
- Pik3cb (phosphatidylinositol-4,5-bisphosphate 3-kinase catalytic subunit beta)
- Pip4k2b (phosphatidylinositol-5-phosphate 4-kinase, type II, beta)
- Pnpla8 (patatin-like phospholipase domain containing 8)
- Pofut3 (protein O-fucosyltransferase 3)
- Prmt8 (protein arginine N-methyltransferase 8)
- Prr12 (proline rich 12)
- Rab22a (RAB22A, member RAS oncogene family)
- Rasa1 (RAS p21 protein activator 1)
- Rprd1b (regulation of nuclear pre-mRNA domain containing 1B)
- Runx1t1 (RUNX1 translocation partner 1)
- Scrt2 (scratch family zinc finger 2)
- Slc1a1 (solute carrier family 1 (neuronal/epithelial high affinity glutamate transporter, system Xag), member 1)
- Smg7 (SMG7 nonsense mediated mRNA decay factor)
- Snx16 (sorting nexin 16)
- Socs4 (suppressor of cytokine signaling 4)
- Ssbp2 (single-stranded DNA binding protein 2)
- Stau2 (staufen double-stranded RNA binding protein 2)
- Styx (serine/threonine/tyrosine interaction protein)
- Suco (SUN domain containing ossification factor)
- Sypl1 (synaptophysin like 1)
- Tent4b (terminal nucleotidyltransferase 4B)
- Tet3 (tet methylcytosine dioxygenase 3)
- Tgfbr2 (transforming growth factor, beta receptor II)
- Thsd4 (thrombospondin, type I, domain containing 4)
- Tnrc6a (trinucleotide repeat containing 6a)
- Traf3 (TNF receptor-associated factor 3)
- Trak1 (trafficking protein, kinesin binding 1)
- Trim33 (tripartite motif-containing 33)
- Trps1 (transcriptional repressor GATA binding 1)
- Ttc13 (tetratricopeptide repeat domain 13)
- Usp15 (ubiquitin specific peptidase 15)
- Usp24 (ubiquitin specific peptidase 24)
- Yaf2 (YY1 associated factor 2)
- Zfand3 (zinc finger, AN1-type domain 3)

Predicted targets whose best site is 7mer-m8 (35):
Oxct1, Hnrnpr, Lpgat1, Rapgef2, Ubxn7, Acvr2a, Tbp, Smarcd1, Pdzd8, Ipo9, Ago2, Tiprl, B3galt2, Syt1, Pfn2, Nr2e1, Srsf1, Spop, Dda1, Smc1a, Slc6a6, Bcl7a, Atpaf1, Phldb2, Pdhb,
Il1rapl1, Sall2, Kcnc3, Fundc2, Hmgxb4, Rnf2, Zfp207, Wipi2, Ythdf2, Tomm6

Predicted targets whose best site is 8mer (115):
9330159F19Rik, Actn1, Adrb3, Ahcyl1, AI429214, Als2, Ap1g1, Api5, Apoa2, Appl1, Arhgef5, Arhgef6, Asap1, Bag3, Bcl2, Bicd2, C1galt1, Ccdc85c, Ccnyl1, Cep15, Cep170, Cnnm3, Cnot2, Col8a1, Creb1,
Csad, Cuedc1, Cul5, Dcdc2a, Ddr2, Ddx3x, Dnajb14, Dock1, Edem3, Elk4, Erbin, Esyt3, Fam184b, Farp1, Fbxo45, Fmnl2, Gabrb2, Gask1b, Gid8, Glyctk, Golim4, Gpr146, Gpr155, Hes5, Hmgb2,
Hsf2, Kmt2a, Kras, Lbr, Lmo7, Lnpk, Lrrc30, Luzp1, Marchf6, Marcks, Med1, Med13l, Med15, Mllt1, Mosmo, Mrpl39, Msl2, Myrf, Naa15, Ndfip1, Nr2f2, Ogdh, Pan3, Pcgf2, Pcif1,
Pcsk9, Pdha1, Pgap1, Pias1, Plag1, Plekha1, Popdc3, Ppp5c, Ptprq, Rab2b, Rab8b, Rad9b, Rbfox2, Rnf11, Rnf121, Rock1, Scara3, Scn2b, Sec11a, Sfpq, Sinhcaf, Slc71a2, Slit3, Smad5, Sorcs1,
Spag11b, Stox2, Stum, Tango2, Tardbp, Tmem126a, Tmem170b, Tmtc4, Tsku, Ube2k, Vangl2, Xylt1, Zfhx4, Zfp24, Zfp652
